# sinoatrial node disease

Organism: Mus musculus
Source: Rat Genome Database disease ontology annotations
Evidence codes: IAGP association of genotype and phenotype; ISO sequence orthology

A heart conduction disease that is characterized by dysfunction of the impulse-generating (pacemaker) tissue located in the right atrium of the heart which generates normal sinus rhythm.

Genes annotated directly (2):
- Ank2 (ankyrin 2, brain): IAGP from MouseDO
- Scn5a (sodium channel, voltage-gated, type V, alpha): ISO from ClinVar PMID:20129283

Further genes annotated to more specific terms (11):
Agt Myh6 Hcn1 Snta1 Pomc Gnb2 Kcnj5 Lmna Mecp2 Hcn4 Cacna1d

Identifier: DOID:0050824
Synonyms: SA node; sinoatrial node disorder; sinuatrial node
Parent terms: is a heart conduction disease; is a muscle tissue disease
Child terms with annotated genes: sick sinus syndrome (13)
